Organism: Homo sapiens
Source: Enrichr library Rummagene signatures
Set type: gene sets mined from supplementary tables of open-access papers
Resource: https://rummagene.com/

Labelled down (638):
SNX8, WNK2, RHOB, SLCO2A1, EHD4, DSEL, ATOSB, DOCK2, SLC2A3, H1-0, DCTN5, EDEM2, ITGB2, ITPR3, GATAD2A, BICD2, CCT3, NOL6, CBLB, LRRFIP1, TNIP1, ITPRIP, IER2, QSOX2, PNP,
NOB1, CAV2, ETS1, DHX9, ATP2A3, KIRREL1, NUDT4, LDHA, DHX15, YWHAG, RRS1, PSMD12, CEACAM5, AMPD2, NGF, HECTD1, SERPINB2, ADGRG6, ZBTB40, NIPAL3, PRPF3, GLDC, HERC1, FTH1, RPS6KA1,
PDCD11, PRRC2C, SRXN1, CBL, LMCD1, FGFR1, GOLGA3, EPG5, LIFR, G3BP1, PSG7, NEK7, CCDC86, DDX39A, KDM1A, NCALD, GNL2, ADRA2A, TAGLN2, PLAUR, CA12, NOP2, YWHAZ, SOD2, TIMP3,
HMGA2, ABTB3, ATP6V0D2, FBXO32, NR4A3, UBC, ENPP1, ATP1B3, MTCL1, PLEC, WHRN, ANXA5, BCL2L1, ST3GAL4, LRRC32, RCAN3, LY6E, NAV1, METRNL, PSG4, PSG9, EIF4G1, SMS, FGF7, TGFBR3,
FLRT3, MFSD2A, LPXN, SACS, NAMPT, ACTR2, ENTPD7, GLRX, MDM2, HCFC1, DDX21, ARL4C, ETV1, NR1D1, IQSEC1, VARS1, NSUN2, MMP14, LRRC8C, KLF7, CTSH, TBC1D9, AUP1, CD44, ALDH1A3,
MAP4K4, IL11, CXCL2, PALM2AKAP2, PTGS2, FH, MAFF, SLC35E4, TALDO1, OAF, DHX32, SLC20A1, CEACAM7, TSC22D1, VEGFC, BMP2, ALAS1, TREM1, METTL13, PLEKHO1, PTP4A1, MMP12, ZEB1, STMN2, STX1A,
HBEGF, RNF40, TFRC, ACTB, ELAC2, MFSD12, HAS1, PPP1R14C, FKBP1C, UHMK1, TWIST2, SOX4, PTBP1, DBN1, TLR4, ELK3, PCDH9, EIF4H, PGD, PCDH7, KLHL21, RASA1, WNK1, HYPK, GPD2,
ACTG1, ANXA1, CEP170, LRP8, STRN4, CXCL14, GBE1, ARHGAP24, ARSJ, HOXA7, DENR, HMOX1, NCLN, ZNF503, APC, DCAF1, TIPE3, VEGFA, ABL1, MFSD1, HM13, SLC39A14, CYP4F12, LXN, CHD8,
MCFD2, PMAIP1, TYMP, BST2, SOCS3, TNFRSF10A, KDM2A, PBX1, OASL, PARVB, CDH17, CAV1, SMURF2, ZMIZ1, PDP1, FKBP1A, NUP50, ATP6V0B, ASAP2, CSRNP1, NEFM, ARF6, NOP56, GRIN3A, CD83,
ATP2B1, NSD1, ARL4A, NCDN, BCL9L, CDCP1, AFF1, ACTR3, CTSV, HSP90AB1, PSG6, WDR43, CXCL1, GTPBP4, CPXM1, GBA1, EML1, RBM19, SLC6A8, PGF, TGFB1, IL13RA2, UGDH, LDOC1, KMT2D,
DDX27, CEMIP2, SLC4A7, FRMD6, SCARB2, PDGFRA, DNAH17, VIM, GPAT4, ERN1, PPP1R3B, ADAM12, ABCE1, H2BC13, PPP1R15A, CBX6, TCP1, DKC1, MRPS6, EIF4A1, HTRA3, SERPINE1, FJX1, EIF3A, MCL1,
KLF6, GDNF, CHSY1, FHOD1, SYNJ2, SLC16A1, IER5L, HAS2, TBC1D24, FOSB, SLCO4A1, RSL1D1, AKAP13, IFNE, PREX1, ID1, LRIG1, SH2D5, FNDC3A, MMP1, GPNMB, IGFBP3, PALLD, GPAM, HNRNPU,
PTPN12, NOLC1, KIF3C, ODC1, SACK1G, PAQR9, PFKFB3, RGS16, PPP1R18, TXN, PRDX1, FGF18, SRGAP1, LMX1A, PRSS23, SMIM3, MIDN, PHLDA1, PANX2, C2CD4A, ASB6, GJC1, UAP1, EIF3B, RGMB,
C1QBP, IL33R, PARD3, CPT1A, ZNF618, DISP1, CXCL3, EIF1B, TRIO, MMP2, GNG11, PEAK1, KCNJ15, CCT8, ZNF710, STIP1, SDC1, TMEM87A, TRPC6, RAB7A, KIF3B, IL17RC, LIMK1, TCF7, BLTP3B,
TNFRSF10B, CSTB, DPT, DENND3, CHST2, HSPA8, IL6, VGF, LRRC15, CNPPD1, MYO5A, ACSL4, PROCR, MSN, KCNMA1, JARID2, KITLG, MYO10, PCP4, ATP1A1, PHACTR3, CLIC1, SLC25A22, THBD, CEACAM6,
DUSP7, ALDH1A2, SAFB2, MYO9B, NR1H2, MAGI1, TRIB1, CCT2, FXR2, ALK, CACNA1A, PCOLCE2, CD9, ZBTB21, SIPA1L3, DUSP6, UCK2, CEBPB, TBX3, CSMD2, TIPARP, PLCL2, EAF1, PPM1G, PNMA1,
PLA2G4A, UTP4, HS3ST3A1, PSG1, RGS2, GPRC5A, ELOVL1, FGF16, MAP2K1, ST3GAL1, LYAR, SLC19A1, ANGPT2, GPR68, AMD1, RAN, RMDN3, MBNL1, PSD3, PPP6R1, BASP1, NIBAN2, TSHZ3, HSPH1, PTK2,
P4HA3, PDLIM4, VDAC2, TOMM40, TSR1, CDC42EP3, CAMKK1, JADE2, B2M, BTG1, ATP11A, CYP4F11, RBP4, CBR1, DKK1, LETM1, MAP1B, TMEFF2, TXNRD1, NDRG1, TP53BP2, EMP3, ERRFI1, PXN, ANGPTL4,
IER3, ARHGEF40, CREG1, GSPT1, PES1, IL1A, FKBP4, IQGAP1, BPGM, SLC22A4, HMGA1, PHLDA2, SOCS2, SLC16A3, PLAU, ATP1B1, CDKN1A, A4GALT, ISG20, SLC2A14, CCT5, EGFR, SUPT5H, SMN2, HOXA10,
PDPN, CD70, SMN1, FRMD4A, RANGAP1, GFPT2, DOT1L, RTKN, ADM, ALCAM, LGALS3, BIRC2, DHRS7, VDR, UHRF2, DPP9, TRIM8, C2CD4B, FLNC, GKAP1, PTGIR, C1QTNF1, HIPK2, SEMA7A, SERPINE2,
SPRY2, BZW1, SQSTM1, SPEN, HOXC10, ITGA2, FMNL3, NTM, ISG15, NAV3, MTAP, PCDH18, FOSL1, E2F7, ITGA5, UPP1, DDX3X, FTL, KCNN4, PDCD6IP, LMO4, FURIN, RASA3, TNFRSF1B, TFPI2,
CEACAM1, NOTCH2, RBPJ, IFRD1, CCBE1, GAPDH, TNFRSF10C, CAPRIN1, DRAP1, CCND1, CLMP, IFI30, KDM6A, TGM2, AGO2, DYNC1LI1, WNT9A, PSG3, PSG8, GHR, MAST4, PDE2A, GDF6, CTSL, CSF1,
UBR4, YES1, ABCC6, RGCC, HK1, P4HA2, XYLT1, ACKR4, ADRM1, LIMS1, BDKRB1, CTSK, TPM3, MMP9, UBE3C, SPHK1, PSMA7, MORC2, SLC9A7, PRG4, CYP1B1, PCBP1, M6PR, LMNA, HSP90AB3P,
CFD, CCT4, CPM, UTP20, CLUH, B3GNT2, CSPG4, SLC44A5, RTN4RL2, EZR, SMOX, RRP9, EIF4G2, DDX56, PPIF, PMEPA1, SLC5A3, AGPAT5, NR4A2, MMP10, ANTXR2, ATP13A3, DCN, CYP4F2, PEG10,
TNFRSF10D, INSIG1, LIMD2, NREP, NGEF, RNF4, MYBBP1A, ARHGAP22, BIRC6, USP36, NUCLEOLIN, SERTAD2, CYLD, MAP2K3, NRG1, IRS2, CCT6A, NQO1, MLC1, SMAP2, ABCF1, ACLY, VCP, LRRC59, PARP12,
CAPN2, ABHD5, MMP3, C3, ELOA, EVA1A, SLC20A2, SPRY4, HYCC1, TRPS1, LGALS3BP, ABL2, ARC

Gene set: PMC9851512-pone.0280649.s001.xlsx-AT0h Vs TT0h TT DOWN-GeneSymbol
Study: PMC9851512
